SH3BGRL (Homo sapiens): relations recorded in MSigDB transcription factor motif sets

SH3BGRL has its expression controlled by AR; ETS1; ETS2; FOXO4; HNF1A; IRF1; LEF1; PAX4; POU2F1; STAT1; STAT2.